Organism: Homo sapiens
Source: Harmonizome dataset GO Biological Process Annotations 2023
Set type: biological process
Association: gene-biological process associations from curated gene annotations
Measurement: association by literature curation

Genes (19):
- RIMS1 (regulating synaptic membrane exocytosis 1)
- UNC13B (unc-13 homolog B)
- TNFRSF1B (TNF receptor superfamily member 1B)
- MYRF (myelin regulatory factor)
- TENM4 (teneurin transmembrane protein 4)
- HCRT (hypocretin neuropeptide precursor)
- PARD3 (par-3 family cell polarity regulator)
- ITGAX (integrin subunit alpha X)
- RNF10 (ring finger protein 10)
- ATPSCKMT (ATP synthase c subunit lysine N-methyltransferase)
- NCMAP (non-compact myelin associated protein)
- NRDC (nardilysin convertase)
- NLGN2 (neuroligin 2)
- CARTPT (CART prepropeptide)
- DICER1 (dicer 1, ribonuclease III)
- TPPP (tubulin polymerization promoting protein)
- EGR2 (early growth response 2)
- CST7 (cystatin F)
- RIMS2 (regulating synaptic membrane exocytosis 2)

Set: positive regulation of nervous system process
Any process that activates or increases the frequency, rate or extent of a neurophysiological process. (Gene Ontology, GO_0031646)
Link: http://amigo.geneontology.org/amigo/term/GO_0031646
